GABAergic neuron, Middle temporal gyrus
Homo sapiens, CellMarker 2.0

Cell Ontology: CL:0000617
Papers: Conserved cell types with divergent features in human versus mouse cortex. Nature 2019 (PMID 31435019)
Tissue: Middle temporal gyrus
Condition: normal

Marker genes (1):
- GAD1 (glutamate decarboxylase 1): experiment (PMID 31435019)
